Organism: Homo sapiens
Source: Enrichr library GTEx Tissues V8 2023
Set type: genes expressed above or below average in a tissue or tissue sample
Resource: https://gtexportal.org/home/

Up-regulated or higher (100):
- ABCA2 (ATP binding cassette subfamily A member 2)
- ABCG2 (ATP binding cassette subfamily G member 2 (JR blood group))
- ADARB2 (adenosine deaminase RNA specific B2 (inactive))
- AMER2 (APC membrane recruitment protein 2)
- ANKRD40 (ankyrin repeat domain 40)
- ANO4 (anoctamin 4)
- ASPA (aspartoacylase)
- B3GAT1 (beta-1,3-glucuronyltransferase 1)
- B3GAT2 (beta-1,3-glucuronyltransferase 2)
- BCAN (brevican)
- BDNF (brain derived neurotrophic factor)
- C10orf90 (chromosome 10 open reading frame 90)
- C1QL2 (complement C1q like 2)
- C1QTNF9B (C1q and TNF related 9B)
- CABP7 (calcium binding protein 7)
- CACNG8 (calcium voltage-gated channel auxiliary subunit gamma 8)
- CCP110 (centriolar coiled-coil protein 110)
- CDK19 (cyclin dependent kinase 19)
- CERCAM (cerebral endothelial cell adhesion molecule)
- CNDP1 (carnosine dipeptidase 1)
- CNIH2 (cornichon family AMPA receptor auxiliary protein 2)
- CNP (2',3'-cyclic nucleotide 3' phosphodiesterase)
- CNTN2 (contactin 2)
- CRB2 (crumbs cell polarity complex component 2)
- CSAG1 (chondrosarcoma associated gene 1)
- DBNDD2 (dysbindin domain containing 2)
- DSCAM (DS cell adhesion molecule)
- DYNC1LI2 (dynein cytoplasmic 1 light intermediate chain 2)
- ERMN (ermin)
- FAM107A (family with sequence similarity 107 member A)
- FEZF2 (FEZ family zinc finger 2)
- FGF1 (fibroblast growth factor 1)
- FRMD5 (FERM domain containing 5)
- GOLGA7 (golgin A7)
- GPM6B (glycoprotein M6B)
- GPR37 (G protein-coupled receptor 37)
- GPR62 (G protein-coupled receptor 62)
- GPRC5B (G protein-coupled receptor class C group 5 member B)
- HHIP (hedgehog interacting protein)
- HIPK2 (homeodomain interacting protein kinase 2)
- HRK (harakiri, BCL2 interacting protein)
- IFIT2 (interferon induced protein with tetratricopeptide repeats 2)
- IL1RAPL1 (interleukin 1 receptor accessory protein like 1)
- KCNN1 (potassium calcium-activated channel subfamily N member 1)
- KIF6 (kinesin family member 6)
- KLHL2 (kelch like family member 2)
- KLHL32 (kelch like family member 32)
- LHFPL3 (LHFPL tetraspan subfamily member 3)
- LPAR1 (lysophosphatidic acid receptor 1)
- MAP4K4 (mitogen-activated protein kinase kinase kinase kinase 4)
- MAS1 (MAS1 proto-oncogene, G protein-coupled receptor)
- MFRP (membrane frizzled-related protein)
- MKRN3 (makorin ring finger protein 3)
- MTURN (maturin, neural progenitor differentiation regulator homolog)
- MYRF (myelin regulatory factor)
- NCAM2 (neural cell adhesion molecule 2)
- NEUROD6 (neuronal differentiation 6)
- NEUROG3 (neurogenin 3)
- NKAIN2 (sodium/potassium transporting ATPase interacting 2)
- NKX6-2 (NK6 homeobox 2)
- NOX3 (NADPH oxidase 3)
- NPTXR (neuronal pentraxin receptor)
- NSMF (NMDA receptor synaptonuclear signaling and neuronal migration factor)
- OLIG1 (oligodendrocyte transcription factor 1)
- OLIG2 (oligodendrocyte transcription factor 2)
- OPALIN (oligodendrocytic myelin paranodal and inner loop protein)
- P2RX7 (purinergic receptor P2X 7)
- PAIP2B (poly(A) binding protein interacting protein 2B)
- PCDH15 (protocadherin related 15)
- PCDH20 (protocadherin 20)
- PCDH9 (protocadherin 9)
- PDE6B (phosphodiesterase 6B)
- PEX5L (peroxisomal biogenesis factor 5 like)
- PHACTR3 (phosphatase and actin regulator 3)
- PHLPP1 (PH domain and leucine rich repeat protein phosphatase 1)
- PIP4K2A (phosphatidylinositol-5-phosphate 4-kinase type 2 alpha)
- PLPPR1 (phospholipid phosphatase related 1)
- POU3F3 (POU class 3 homeobox 3)
- PPM1E (protein phosphatase, Mg2+/Mn2+ dependent 1E)
- PRR18 (proline rich 18)
- PSRC1 (proline and serine rich coiled-coil 1)
- PTPRZ1 (protein tyrosine phosphatase receptor type Z1)
- QDPR (quinoid dihydropteridine reductase)
- RAPGEF4 (Rap guanine nucleotide exchange factor 4)
- RFTN2 (raftlin family member 2)
- SCART1 (scavenger receptor family member expressed on T cells 1)
- SHISA6 (shisa family member 6)
- SHTN1 (shootin 1)
- SLAIN1 (SLAIN family member 1)
- SLCO1A2 (solute carrier organic anion transporter family member 1A2)
- SOX8 (SRY-box transcription factor 8)
- SPOCK3 (SPARC (osteonectin), cwcv and kazal like domains proteoglycan 3)
- TMEFF1 (transmembrane protein with EGF like and two follistatin like domains 1)
- TMEM144 (transmembrane protein 144)
- TMEM235 (transmembrane protein 235)
- TMEM278 (transmembrane protein 278)
- TNR (tenascin R)
- TRIM2 (tripartite motif containing 2)
- TTYH2 (tweety family member 2)
- ZNF488 (zinc finger protein 488)

Gene list: Brain - Hippocampus Female 60-69
